Phenotype: chemical compound accumulation: decreased (pyridoxal 5'-phosphate)
Species: Saccharomyces cerevisiae S288C
Database: Saccharomyces Genome Database phenotype annotations
Parent terms: is a chemical compound accumulation: decreased

Genes whose perturbation gives this phenotype (4):
- TPN1 (Tpn1p): null, classical genetics, 8% of wildtype levels PMID:17696614
- YBL036C (pyridoxal phosphate homeostasis protein): null, classical genetics, ethanol PMID:37451483; null, classical genetics, oleate PMID:37451483
- MTM1 (Mtm1p): null, classical genetics, Decreased accumulation of pyridoxal 5'-phosphate in mitochondria PMID:25637770
- BUD16 (putative pyridoxal kinase BUD16): null, classical genetics, 1.8% of wildtype levels PMID:17696614
